Organism: Homo sapiens
Source: MSigDB 2026.2.Hs, KEGG MEDICUS pathways

Members (7):
MYL12B MYH9 ACTG1 MYL12A MYL6 MYL6B ACTB

Gene set: KEGG_MEDICUS_REFERENCE_AXONAL_ACTIN_RING_STRUCTURE
Pathway Definition from KEGG: Actin_ring == (MYH9+MYL6+MYL12). Axonal actin ring structure. Pathway ID: N01849. Pathway type: Reference. Pathway class: nt06541 Cytoskeleton in neurons.
Exact source: N01849
